L-glutamate import
Canis lupus familiaris, Gene Ontology annotations

The directed movement of L-glutamate, the L-enantiomer of the anion of 2-aminopentanedioic acid, into a cell or organelle.

Identifier: GO:0051938
Synonyms: L-glutamate uptake
Parent terms: is a dicarboxylic acid transport; is a acidic amino acid transport; is a L-amino acid transport
Child terms with annotated genes: L-glutamate transmembrane transport (20)
Aspect: biological process
Evidence codes: IEA electronic annotation

Genes annotated directly (2):
- SLC1A1 (solute carrier family 1 member 1): involved in, IEA
- VPS54 (VPS54 subunit of GARP complex): involved in, IEA

Further genes annotated to more specific terms (19):
A0A8I3NC10, SLC17A6, SLC17A7, SLC17A8, SLC1A2, SLC1A3, SLC1A4, SLC1A5, SLC1A6, SLC1A7, SLC25A12, SLC25A13, SLC25A18, SLC25A22, SLC38A6, SLC3A1, SLC7A11, TTYH2, TTYH3
